Gene list: RSP5
Organism: Saccharomyces cerevisiae
Source: Enrichr library PPI Hub Proteins
Set type: proteins that physically interact with the named protein or belong to its complex
Resource: http://amp.pharm.mssm.edu/X2K

Genes (154):
ACK1, ADE12, ADE17, ADH2, ADK1, AIP1, ALA1, ALY1, ALY2, AMD1, ARA2, ARFGEF1, ARFGEF2, ARP2, ART10, ART5, ASF1, BNA5, BUL1, BUL2, BZZ1, CDC14, CMD1, CPR1, CRN1,
CSR2, CTA1, CTF4, DFR1, DHH1, DIA1, DUN1, DUS1, EAR1, ECM21, EHT1, ELP2, ENO2, FKS1, FMP40, FMP46, GCD7, GCN5, GND1, GON7, GPH1, GSF2, GSY2, GUS1, HCR1,
HEM12, HSP104, HUA1, HXT6, IDI1, IDP3, IMA1, IPP1, ITR1, JSN1, LAP2, LAS17, LDB19, LHP1, LOA1, LSB1, LYS1, LYS4, MAL32, MCR1, MDH3, MDM34, MEF1, MET12, MHR1,
MLS1, MMS2, MSE1, MVP1, NOB1, NPL3, NPR1, NPT1, OYE2, OYE3, PCK1, PDI1, PET111, PFK2, PHO4, PHO84, PMU1, PRE10, PRP2, PTP1, PYC1, RCR1, RCR2, RGM1, RIM4,
RNQ1, ROD1, ROG3, RPA43, RPB10, RPB11, RPB2, RPB3, RPB4, RPB5, RPB7, RPB8, RPC10, RPL8A, RPO21, RPO26, RPS31, RRN7, RSP5, RUB1, RUP1, RVS161, RVS167, SDO1, SEC7,
SGN1, SIP2, SMP1, SNA3, SNA4, SNO2, SPB1, SPT4, SPT5, SSH4, STM1, STR3, TFG1, TFG2, THI13, THI21, THI5, THI80, TIF34, TKL1, TRM82, TUM1, UBC6, UBE2D1, UBP2,
UBX3, UME1, YIP5, YJU3
